Organism: Rattus norvegicus
Source: Gene Ontology annotations
Aspect: cellular component
Evidence codes: IDA direct assay; ISO sequence orthology

Genes annotated directly (3):
- Apoa1 (apolipoprotein A1): part of, IDA PMID:2493483
- Apoe (apolipoprotein E): part of, IDA PMID:2493483
- Apom (apolipoprotein M): part of, ISO

GO term: discoidal high-density lipoprotein particle
A newly formed high-density lipoprotein particle; consists of a phospholipid bilayer surrounded by two or more APOA1 molecules. The discoidal HDL particle is formed when lipid-free or lipid-poor APOA1 acquires phospholipids and unesterified cholesterol from either cell membranes or triglyceride-rich lipoproteins (undergoing lipolysis by lipoprotein lipase).
Identifier: GO:0034365
Synonyms: discoidal HDL; nascent HDL; nascent high-density lipoprotein particle
Parent terms: is a high-density lipoprotein particle
